PU.1 20176806 ChIP-Seq MACROPHAGES Mouse
Mus musculus, Enrichr library ChEA 2022

Study: PMID:20176806
Set type: target genes near binding peaks of a transcription factor in ChIP experiments
Resource: https://maayanlab.cloud/chea3/

Genes (1469):
Aaas, Abca1, Abca2, Abcb11, Abcb8, Abcd2, Abcd3, Abhd15, Abhd5, Abr, Abtb1, Abtb2, Acbd3, Acin1, Acly, Acmsd, Acot8, Acoxl, Acta2, Actbl2, Actl6b, Actr2, Actr3, Actrt2, Adam17,
Adamts13, Adamts7, Adamtsl4, Adck2, Add3, Adh4, Adh7, Adipoq, Adipor1, Adipor2, Adora1, Adora2a, Adrm1, Adsl, Aftph, Agbl5, Ager, Agfg2, Agpat2, Agpat5, Ahnak, Prg3, Aire, Ak5, Akap10,
Akap14, Akap7, Akirin1, Akt3, Aldh1b1, Aldh1l2, Aldh3a2, Aldh3b1, Alpk2, Alpl, Amigo1, Amt, Amz1, Amz2, Anapc1, Angpt1, Angpt2, Angptl4, Ank1, Ankle2, Ankrd13d, Ankrd28, Ankrd33b, Ankrd40, Ankrd45,
Ankrd49, Anks3, Anp32e, Anxa1, Anxa4, Ap1b1, Ap1s3, Ap3d1, Ap4e1, Apbb1ip, Apeh, Aplp2, Apoa1, Apobec4, Aqp3, Aqp5, Aqp9, Arf3, Arf5, Arhgap18, Arhgap25, Arhgap27, Arhgef11, Arhgef19, Arhgef2,
Arid3a, Arih1, Arih2, Arl16, Arl4d, Arl5a, Armc6, Armc7, Arrdc1, Dok1, Asap1, Ascc2, Ash1l, Aspg, Asph, Asxl1, Atad1, Atf6, Atg16l1, Atg4d, Atg9b, Atox1, Atp11a, Atp13a2, Atp1a4,
Atp2a3, Atp6v0e2, Atp6v1g1, Atp6v1g2, Atp8b3, Atrip, Rad54l, Aurkb, Avpr1b, Azgp1, B3galnt1, B3gnt2, B3gnt3, B3gnt5, B4galt3, Bahd1, Bambi, Banf2, Batf3, Baz2a, Bbs7, Bbs9, Bcan, Bcl11a, Bcl11b,
Bcl2l11, Bcl2l13, Bcs1l, Bglap, Bid, Bin1, Birc3, Bok, Btnl4, Bub1, Bub1b, C2cd2l, C2cd4c, C4b, Cabin1, Cacna1s, Cacybp, Calcb, Calcrl, Calu, Camk1, Camk1d, Camk2n2, Camsap1, Camta2,
Cand2, Canx, Capn7, Capza2, Card6, Cars2, Casp1, Casp12, Casp4, Casp8ap2, Casp9, Casq1, Catsper4, Cav2, Cbfa2t2, Cc2d1b, Cc2d2a, Ccdc102a, Ccdc112, Ccdc126, Ccdc38, Ccdc69, Ccdc80, Ccdc88a, Ccdc89,
Ccdc90b, Ccdc92, Ccin, Ccl4, Ccl7, Ccm2, Ccndbp1, Ccr1, Ccr3, Cd14, Cd276, Cd28, Cd44, Cd68, Cd9, Cd93, Cdc16, Cdc25b, Cdc42se2, Cdc6, Cdh15, Cdh23, Cdh3, Cdk2ap1, Cdk6,
Cdk9, Cdkn3, Cdr2, Cdx1, Cebpb, Cela2a, Cep68, Cept1, Cfl1, Cggbp1, Chchd2, Chchd5, Chd2, Chia1, Chka, Chmp6, Chrm4, Chrna9, Chst12, Chtf8, Cideb, Cimip2b, Clasp1, Clcn5, Clcnka,
Cldn11, Cldn19, Cldn3, Clec10a, Clec12a, Clec12b, Clec1a, Clmn, Cln8, Clpx, Cltc, Cmas, Cmbl, Cmklr1, Cnga3, Cnih4, Cnn1, Cnot4, Cog7, Col12a1, Col1a1, Col7a1, Commd5, Cops3, Cops4,
Coq2, Coro2a, Coro6, Cox10, Cox6a1, Cox6a2, Cox6b2, Cpeb4, Cpxm1, Cradd, Crat, Creb3l4, Creb5, Creg2, Cryga, Crygc, Crygd, Crygn, Cs, Csad, Csf2rb, Csgalnact2, Csnk1g2, Csnk1g3, Ctsk,
Cul9, Cwf19l2, Cxcl16, Cxcr1, Cyb5r3, Cyfip2, Cyp1b1, Cyp4b1, Cytip, Cyth4, Dab2, Dag1, Daxx, Dbnl, Dbt, Dcaf12, Dcaf15, Dcaf7, Dcaf8, Dclre1a, Dclre1c, Dctn4, Dcun1d5, Ddt, Ddx4,
Ddx47, Ddx52, Degs1, Dek, Derl1, Dgka, Dgkz, Dguok, Dhrs13, Dhrs3, Dhrs7b, Dhx33, Dhx40, Diablo, Dio3, Diras2, Dlgap4, Dlx2, Dnajb6, Dnajb9, Dnajc16, Dnajc18, Dnase1l2, Dnm1, Dnm3,
Dnmt3b, Dnttip1, Dock6, Dok3, Gpt, Dpcd, Dpp3, Dram1, Dsn1, Dspp, Dstn, Dtnbp1, Duox1, Dusp1, Dusp12, Dusp15, Dusp28, Dusp4, Dusp7, Dvl2, Dynll1, Dynlrb1, Ece2, Ecm1, Edf1,
Eeig1, Eepd1, Egr2, Ehd1, Ehf, Eif2ak2, Eif2b4, Eif3b, Eif3d, Eif3g, Eif3j1, Eif4a1, Eif4e2, Eif4ebp1, Eif4ebp3, Eif4enif1, Eif5a, Elane, Elavl1, Elmo2, Eml6, Endog, Eno3, Enpp3, Entpd8,
Eny2, Epha1, Ephb4, Epm2aip1, Epn3, Eps8l1, Epo, Erbb3, Ercc4, Ergic1, Ergic3, Esyt2, Etnk1, Etv6, Evi2a, Evi2b, Exd2, Ext1, Extl1, Eya3, F10, F12, F3, F7, Fabp12,
Fabp9, Faim, Fam110b, Fam124b, Fam131b, Fam167a, Fam3c, Fam53a, Fam53b, Fam98b, Fancd2, Fance, Fancg, Fars2, Fbll1, Fbln5, Fbrsl1, Fbxl5, Fbxo22, Fbxo27, Fbxw10, Fbxw5, Fcamr, Fcer1g, Fcf1,
Fcgbp, Fchsd1, Fcrl5, Fcrla, Fcrlb, Fdx1, Fev, Fgf1, Fgf6, Fibp, Fkbpl, Fmn1, Fmnl2, Fn1, Fnbp1, Fndc7, Fnip2, Fntb, Fpgs, Frem3, Frg1, Frmd8, Frs3, Fscn2, Fscn3,
Fsip1, Fthl17e, Fut4, Fxr2, Fxyd2, Fzd7, G0s2, Gabarapl1, Gadd45a, Gadd45b, Galnt10, Galnt12, Galnt3, Galnt5, Gamt, Gas2l2, Gbgt1, Gcc1, Gcc2, Gcgr, Gchfr, Gdf3, Gfpt1, Gfra4, Gga1,
Ggct, Ggta1, Ghdc, Ghrl, Ghsr, Gipc3, Gja10, Gjc2, Gjc3, Glis2, Glis3, Glo1, Gmfg, Gna12, Gnai2, Gnai3, Gnaq, Gnat2, Gnb2, Gng13, Gng5, Gng7, Gnrh1, Gon4l, Gp2,
Gp5, Gpbar1, Gpd2, Gpr137, Gpr161, Gpr176, Gpr179, Gpr25, Gpr84, Gpr85, Gprc5c, Gps2, Gpx4, Grin3b, Grm4, Gsg1, Gss, Gstk1, Gstt4, Gtf2b, Gtpbp1, Gtpbp10, Gtpbp2, Ppox, Hdac10,
Hdac4, Heatr6, Hes5, Hes7, Hexim2, Hgsnat, Hhex, Hibch, Hipk2, Hipk4, Hivep3, Hk3, Hlx, Hmcn1, Hmgcs2, Hnf4a, Hnrnpf, Hnrnph1, Hnrnpul2, Cpd, Hormad1, Hpdl, Hpgds, Hsp90b1, Hspa12b,
Hspa5, Hspb1, Htr2b, Hvcn1, Hyal2, Icam2, Ifih1, Ifna14, Ifnb1, Ifrd2, Ift122, Ift70b, Igdcc3, Igsf8, Ikzf1, Il12b, Il15ra, Il1f10, Il1r1, Il20, Il31, Il31ra, Il6st, Ildr2, Impdh2,
Ing1, Inhbb, Inmt, Inpp4a, Inpp4b, Inpp5b, Inpp5j, Insig1, Insig2, Insl3, Insrr, Ipcef1, Ipp, Iqch, Irak3, Irf4, Irf5, Irgq, Islr2, Itfg2, Itga7, Itgb2, Itgb7, Itln1, Itpkb,
Itsn1, Ivns1abp, Jmjd7, Kat5, Kcnab3, Kcnb1, Kcnj6, Kcnj9, Kcnk10, Kcnk6, Kcnq5, Kctd20, Kdm3a, Kdm6b, Kif14, Kif1a, Kif1b, Klb, Klf1, Klf10, Klf6, Klhdc1, Klhdc10, Klhdc2, Klhdc8a,
Klhdc8b, Klhdc9, Klhl12, Klhl23, Klhl26, Kng1, Kpna3, Kpna4, Ksr1, Lag3, Lalba, Lamc1, Lamp1, Lax1, Lbh, Lck, Lcn6, Lcp2, Ldlrap1, Lefty2, Letm2, Lgals1, Lgals4, Lgals9, Lhx9,
Lilrb4a, Lime1, Lin9, Lingo3, Lman2l, Lmf1, Lmo1, Lpar6, Lrp12, Lrp4, Lrrc15, Lrrc32, Lrrc4c, Lrsam1, Lta, Lta4h, Ly6g5c, Ly6g6c, Lyn, Lypla1, Lyrm2, M6pr, Maea, Maf, Magix,
Mal, Manbal, Mansc1, Map2k2, Map3k12, Map4k2, Mapk7, Mapk8ip1, Mapre3, Marcks, Matk, Matn3, Mbd4, Mbd6, Mboat1, Mc1r, Mcm10, Mdfic, Mdk, Mecp2, Med11, Med18, Med22, Med24, Med4,
Med6, Metrnl, Mettl1, Mfap3, Mfsd6l, Mgat5, Mif4gd, Mios, Mitd1, Mitf, Mks1, Mlf2, Mllt10, Mlxip, Mmd2, Mmp12, Mmp19, Mmp21, Mmp8, Mnd1, Mnt, Mpeg1, Mpg, Mpp2, Mpv17,
Mpz, Mpzl3, Mrc1, Mrm1, Mrpl33, Mrpl55, Mrps10, Mrps21, Mrps5, Ms4a3, Msmp, Mthfd1l, Mthfsd, Mtmr3, Mtmr4, Mtrf1l, Mxd3, Mxi1, Myb, Mybbp1a, Mycbpap, Myh9, Myl1, Myl6, Mylk3,
Myo1g, Myo5a, Myo7a, Myog, Myom3, Myoz3, Mysm1, Naa15, Naa25, Naa38, Naglu, Nags, Nap1l1, Nbeal2, Nckap1l, Nckipsd, Ncoa3, Ncr1, Ndel1, Ndrg1, Ndrg3, Ndrg4, Ndst1, Ndufa11, Ndufa7,
Ndufs8, Nek6, Nenf, Neu2, Nfat5, Nfe2l2, Nfic, Nfyc, Ngef, Nhlh1, Nipal1, Nipbl, Nit2, Nlrp12, Nlrp3, Nlrp5, Nmd3, Nmt2, Nob1, Noc4l, Nod1, Nod2, Nol12, Nos2, Notch1,
Notch4, Npas2, Nqo2, Nr3c1, Nr4a1, Nr4a3, Sf1, Nrarp, Nrip2, Nrn1, Nsmce1, Nsmce2, Nt5c2, Ntrk1, Nuak2, Nub1, Nudt8, Nufip2, Nup107, Nup210l, Nvl, Oas2, Ociad1, Ogfrl1, Ogg1,
Olfm1, Ooep, Oplah, Opn1sw, Os9, Osbp, Oscar, Osgin2, Otud3, Otud6b, Otud7b, Oxr1, Oxtr, P2rx4, P2ry12, P4ha1, P4ha2, Paics, Pak2, Palm, Pank4, Papolg, Pag1, Pappa, Parvb, Pbx2,
Pbx3, Pbxip1, Pcf11, Pcgf2, Pck1, Pcolce, Pdc, Pde6h, Pde8a, Pdgfb, Pdgfrl, Pdia4, Pdrg1, Pds5b, Pdxp, Pdzd9, Pear1, Pecam1, Pef1, Peli1, Per1, Pes1, Pex19, Pex7, Pfkfb4,
Pfkm, Pgam1, Pgam2, Pgd, Pgm1, Phactr1, Phf14, Phf19, Phf20l1, Phf21a, Phf23, Phgdh, Phgr1, Phka1, Phlda1, Pi15, Pi4k2a, Pias3, Pigb, Pigg, Pigm, Pigq, Pigx, Pik3c2b, Pik3cd,
Pik3cg, Pik3r6, Pip5kl1, Pitpna, Pkdcc, Pknox1, Pla2g2a, Pla2g2e, Pla2g2f, Pla2g7, Plcb2, Plcb3, Plcd3, Plcl1, Pld1, Pld2, Plek, Plekha1, Plekhf2, Plekhg1, Plekhg6, Plp2, Plscr2, Plscr3, Plxdc2,
Plxna4, Pm20d1, Pmvk, Pnma3, Poc1a, Pofut2, Poldip2, Polm, Polr1e, Polr2e, Polr3g, Pom121, Pon2, Pon3, Ppan, Ppil6, Ppip5k1, Ppm1f, Ppm1l, Ppm1m, Ppp1r14b, Ppp1r3c, Ppp3r1, Ppt1, Prkar1b,
Prkcz, Prlh, Prom1, Prpsap1, Prr13, Prrg4, Prrt4, Prrx1, Prss23, Psmb3, Psmb6, Psmc3, Psmc4, Psph, Psrc1, Ptch2, Ptger4, Ptges2, Ptges3, Ptgis, Ptk2b, Ptms, Ptpn11, Ptpn13, Ptpn23,
Ptpn6, Ptprc, Ptprj, Ptrh2, Pts, Pus1, Pvalb, Pxk, Pmp22, Tns1, Pygb, Qtrt1, Rab11a, Rab14, Rab17, Rab1b, Rab20, Rab33b, Rab36, Rab37, Rab3d, Rab3il1, Rab42, Rabggta, Racgap1,
Rad54b, Radil, Ralgps1, Rangap1, Rapgef4, Rapgef6, Rasa2, Rasa3, Rasgef1a, Rasl10a, Rassf8, Raver2, Rbbp4, Rbbp7, Rbm14, Rbm39, Rbm44, Rbm4b, Rbpms2, Rcc1, Rcc2, Rcn2, Rdh10, Rdh13, Pan2,
Rel, Rela, Rerg, Ret, Retn, Rfx1, Rfx7, Rfx8, Rgl2, Rgs19, Rgs9, Rhbdd3, Rhob, Rhoc, Rhoh, Rhot2, Rhpn1, Rimbp3, Ripk1, Rnaseh1, Rnaseh2c, Rnasel, Rnf135, Rnf139, Rnf149,
Rnf166, Rnf181, Rnf186, Rnf2, Rnf24, Rnf25, Rnf41, Sag, Rnpepl1, Rock2, Rpe, Rpf2, Rph3a, Rpl23, Rpl31, Rpl3l, Rpl7l1, Rplp1, Rpn1, Rprml, Rps15, Rps27a, Rraga, Rras2, Rrh,
Rrp1, Rsbn1, Rsl1d1, Rspo1, Rspo4, Rsrc2, Rtn3, Rtn4, Rtn4r, Rtp3, Rufy4, Rundc1, Runx3, Rybp, S100a4, S100a8, S100a9, S1pr2, S1pr5, Sash1, Saxo6, Sbno2, Sc5d, Scai, Scamp4,
Cd36, Scarf1, Scn3b, Scn4b, Scnm1, Scpep1, Sctr, Sdr42e1, Sec16a, Sec61a1, Secisbp2, Sell, Sema3g, Sema4a, Semg1, Senp2, Sepsecs, Sla, Serpina10, Serpinb2, Serpinb5, Serpinb7, Serpinb9, Sesn2, Setd7, Sf3b4,
Sh2d2a, Sh2d7, Sh3bp1, Sh3gl3, Sh3glb2, Sh3tc1, Shc4, Shd, Shkbp1, Shmt1, Shroom3, Sidt2, Siglec1, Sik3, Sin3b, Sipa1, Siral2, Slain1, Slamf9, Slc12a5, Slc12a7, Slc16a13, Slc1a2, Slc22a14, Slc22a15,
Slc25a13, Slc25a24, Slc25a42, Slc25a44, Slc29a3, Slc2a3, Slc2a8, Slc30a2, Slc30a7, Slc34a3, Slc35a4, Slc35e4, Slc36a2, Slc37a4, Slc38a1, Slc38a2, Slc39a1, Slc44a1, Slc44a3, Slc46a2, Slc48a1, Slc6a4, Slc75a1, Slc9a1, Smad6,
Smcr8, Smtnl1, Smyd1, Snai3, Snd1, Snrnp27, Snrpc, Sntb1, Snx10, Snx15, Snx17, Snx22, Snx32, Snx8, Soat1, Soat2, Son, Sorcs2, Sorl1, Sox18, Sp1, Sp140, Sp3, Spag1, Spag4,
Sparc, Spata2, Spata22, Spata3, Spg7, Spint4, Spon1, Spred2, Spred3, Spsb1, Spsb4, Srebf2, Srp68, Srpk1, Ssh2, Sst, Sstr4, Sstr5, St3gal4, St3gal5, St8sia1, Stam, Stambpl1, Stat1, Stbd1,
Steap4, Stim2, Stk11, Stk36, Stra8, Strc, Stx12, Stx8, Stxbp1, Sulf2, Sumo3, Suox, Susd1, Svopl, Sycp3, Sync, Syt14, Taar9, Tagln2, Tank, Tardbp, Tatdn1, Tatdn2, Tatdn3, Tax1bp3,
Tbc1d8, Tbl3, Tbrg4, Tbxas1, Tcea1, Tcfl5, Tchp, Tctn3, Tdrd9, Tekt3, Tekt5, Tesk1, Tet1, Tex11, Tex12, Tex15, Tgfbr1, Tgif1, Tgoln2, Thap4, Ticam2, Timm13, Timm17a, Timp2, Tle3,
Tlr9, Tm4sf5, Tmed6, Tmem106b, Tmem106c, Tmem119, Tmem126b, Tmem144, Tmem150a, Tmem168, Tmem17, Tmem174, Tmem184b, Tmem201, Tmem212, Tmem215, Tmem218, Tmem222, Tmem50a, Tmem53, Tmem87a, Tmem88, Tmigd1, Tmprss11e, Tmx2,
Tnfaip3, Tnfsf13, Tnfsf13b, Tnfsf4, Tnip1, Tnip2, Tnip3, Tnn, Tnnc1, Tnnc2, Tnpo3, Tnrc18, Tns3, Tnxb, Tob1, Tomm20, Tor1b, Tpcn1, Tpd52, Tpd52l2, Traf6, Tram1, Trappc10, Trappc3, Trappc4,
Trappc9, Trex2, Triap1, Trib1, Trim11, Trim16, Trim17, Trim37, Trim41, Trim62, Trim75, Trim8, Trip11, Trnau1ap, Trpc4ap, Ttc1, Ttc36, Ttc39c, Ttpa, Ttyh3, Tuba1a, Tuba1c, Tuba8, Tubb2a, Txk,
Txn2, Txndc16, Tyro3, Ube2e2, Ube2e3, Ube2g2, Ube2h, Ube2n, Ube2o, Ube2w, Ubtd1, Ufc1, Ufsp1, Ugp2, Ugt1a1, Ugt1a10, Ulk3, Unc119b, Unc50, Unc5a, Unc5c, Unc93b1, Unk, Uqcrfs1, Usf1,
Usp14, Usp18, Usp21, Usp22, Usp39, Usp40, Usp48, Usp6nl, Utp23, Vamp8, Vasn, Vegfa, Vgll4, Vim, Vipr1, Vps25, Vps53, Vsx1, Vti1b, Vwa3a, Wasl, Wbp11, Wdr18, Wdr24, Wdr45,
Wdr70, Wdr75, Wdr86, Wee1, Wfdc3, Wnk1, Wnt2b, Xab2, Xirp1, Xkr7, Xpo7, Xtbd1, Ythdf1, Ythdf2, Zap70, Zbtb1, Zbtb17, Zbtb2, Zbtb40, Zbtb8os, Zc3h14, Zc3h15, Zc3h3, Zc3h6, Zc3h7b,
Zc3hav1, Zdhhc18, Zdhhc20, Zfp82, Zfp91, Zfr2, Zmiz2, Zmynd8, Zp1, Zp3, Zpbp, Sp2, Zswim3, Zwilch, Zyg11b, Zzef1, Zzz3
